# aortic valve development

Organism: Canis lupus familiaris
Source: Gene Ontology annotations
Aspect: biological process
Evidence codes: IEA electronic annotation

The progression of the aortic valve over time, from its formation to the mature structure.

Genes annotated directly (3):
- BMPR2 (bone morphogenetic protein receptor type 2): involved in, IEA
- TBX20 (T-box transcription factor 20): involved in, IEA
- TNFRSF1B (TNF receptor superfamily member 1B): involved in, IEA

Further genes annotated to more specific terms (17):
- ADAMTS19 (ADAM metallopeptidase with thrombospondin type 1 motif 19)
- ADAMTS5 (ADAM metallopeptidase with thrombospondin type 1 motif 5)
- BMP4 (bone morphogenetic protein 4)
- DLL4 (delta like canonical Notch ligand 4)
- ELN (elastin)
- EMILIN1 (elastin microfibril interfacer 1)
- GATA3 (GATA binding protein 3)
- GATA4 (GATA binding protein 4)
- GATA5 (GATA binding protein 5)
- HEY2 (hes related family bHLH transcription factor with YRPW motif 2)
- NOTCH1 (notch receptor 1)
- SLIT3 (slit guidance ligand 3)
- SMAD6 (SMAD family member 6)
- TGFB1 (transforming growth factor beta 1)
- TGFBR2 (transforming growth factor beta receptor 2)
- TIE1 (tyrosine kinase with immunoglobulin like and EGF like domains 1)
- TWIST1 (twist family bHLH transcription factor 1)

Identifier: GO:0003176
Parent terms: is a semi-lunar valve development
Child terms with annotated genes: aortic valve morphogenesis (18)
